Set: CBF5
Species: Saccharomyces cerevisiae
Database: YeastEnrichr library PPI Hubs BioGRID 2018
Set type: interaction partners of the named gene

Genes (171):
UPA2, EBS1, NOP7, MAK21, NOC3, UTP10, SSF1, IMD3, DHR2, SPT5, GAR1, HSP104, RPL7B, ESF1, SAT4, RPA49, GCN5, RQC2, URN1, RPC40, UBP10, VIP1, NOP56, NAM8, ENP1,
RPG1, TRM112, SDCBP2, NOP6, HTA2, HHT1, RPS24B, SMT3, DSN1, NOP9, SRO9, SPT7, CBC2, PAT1, RVB1, HHT2, RPL8B, NAF1, TIF4631, IMD2, NUG1, RRP5, MMS22, PDS1, NOP12,
HEK2, XRN1, EIS1, SKI2, PRT1, NOP15, SLH1, NOP13, MAK5, CIC1, RPL27A, GAL80, PWP1, NSR1, ARB1, LSM12, DBP3, DBP2, ACF2, VAM6, BUL2, KRE33, MUD1, PUF6, ROM2,
KRR1, PFK2, RPS4A, SPB4, JJJ1, TIF6, EBP2, PAB1, UBP3, RLP7, ERB1, SWT21, NOC4, SMB1, TOP2, SLT2, NOC2, EST1, SAM50, HSP82, SGV1, GIN4, MAK11, UTP23, RPA135,
SGF73, DRS1, KRI1, HHF2, PUF3, URB1, NOG1, PRP43, RPL16A, SRP1, SNR30, NAT1, UPA1, HHF1, RRP7, RTF1, RPA190, RVB2, RPL4A, BRE5, NOP8, RRP12, DHH1, RPN10, NOP53,
TIF4632, BFR1, TOM1, FUN12, NSA2, PDC5, UTP4, NOP58, UTP9, HCA4, KAP95, NOP1, RPL30, STO1, TGS1, NHP2, NOP4, RPS17A, AIM4, RPL13B, HAS1, PBP1, NIP1, POL2, CRM1,
LAS1, GAP1, RPP0, SHQ1, UTP22, SBP1, IPL1, CHD1, RBP95, GIS2, YTM1, RPN11, MEP2, SRP40, RPA34, NOP10, HRK1, DBP10, YRA1, RPA43, PWP2
